hemoglobinopathy
Homo sapiens, Rat Genome Database disease ontology annotations

A group of inherited disorders characterized by structural alterations within the hemoglobin molecule.

Identifier: DOID:2860
Synonyms: hemoglobinopathies
Parent terms: is a congenital hemolytic anemia
Child terms with annotated genes: sickle cell disease (49); thalassemia (147); methemoglobinemia (8); hemoglobin C disease (1); hemoglobin D disease (1)
Evidence codes: EXP inferred from experiment; IAGP association of genotype and phenotype

Genes annotated directly (5):
- HBA1 (hemoglobin subunit alpha 1): IAGP from ClinVar; IAGP from ClinVar PMID:12403494
- HBA2 (hemoglobin subunit alpha 2): IAGP from ClinVar; IAGP from ClinVar PMID:11186266
- HBB (hemoglobin subunit beta): EXP from CTD PMID:5773089; IAGP from ClinVar; IAGP from ClinVar PMID:10770934; 17 more | severity, IAGP PMID:24930900
- LOC106099062: IAGP from ClinVar PMID:11425418; IAGP from ClinVar PMID:14597; IAGP from ClinVar PMID:1634360
- LOC107133510: IAGP from ClinVar PMID:1634360; IAGP from ClinVar PMID:1850955

Further genes annotated to more specific terms (177):
AARS2, ABCC6, ACKR1, ACTA1, ADAMTS3, ALAD, ALB, APOB, APOE, ARID1A, ARID1B, ARSL, ASCC1, ATRX, BCL11A, C3, CACNA1H, CAD, CALCRL, CBL, CCBE1, CD36, CD40LG, CDAN1, CDC42,
CFB, CFTR, CHRNA1, CLN5, COL1A1, CTSA, CTTN, CYB5A, CYB5R3, CYP1A2, CYP2C19, DHCR24, DHODH, DNAH14, EHBP1L1, EPHB4, EPO, F2, F3, FEN1, FLT4, FLVCR1, FOXC2, FOXP3, FZD6,
GALNT14, GATA1, GBA1, GCH1, GH1, GLDN, GPX1, GSR, GSTM1, GSTT1, GUSB, HAMP, HBD, HBE1, HBG1, HBG2, HBS1L, HFE, HK1, HLA-DQB1, HMBS, HMOX1, HP, IGFBP3, IL10,
IL1A, IL1B, IL5, IL6, INS, KIF19, KLF1, LARS2, LBR, LCN2, LOC106099063, LOC109951029, LOC110006319, LOC130005080, LOC130005082, LOC130005096, LOC130005102, LOC130005107, LOC130005109, LOC130005111, LOC130005114, LOC130005119, LOC130005124, LOC130005126, LOC130005129,
LOC130005134, LOC130005140, LOC130005142, LOC130005154, LOC130005155, LOC130005158, LOC130005160, LOC130005166, LOC130005176, LOC130005178, LOC130005180, LOC130005181, LZTR1, MBL2, MDFIC, MDM2, MGAT2, MOCS3, MTHFR, MYBPHL, MYO18A, MYOM1, MYRF, NEB, NEU1,
NFE2L2, NKX2-5, NOS3, NOTCH2, NPPB, NSD1, PAFAH1B1, PDE9A, PECAM1, PGF, PIEZO1, PJVK, PON1, PPP1R15A, PRKAR1A, PRPF19, PTPN11, RAPSN, RIT1, ROCK2, RYR1, RYR3, SEC23B, SELP, SERPINA11,
SERPINF1, SFTPA1, SHOC2, SLC12A1, SLC17A5, SLC26A3, SLC4A1, SMARCB1, SOS1, SPTA1, SUFU, SVOPL, TERT, TFR2, TFRC, TGFB1, THSD1, TK2, TNF, TNNT2, TRIO, UBN1, UMPS, VCAM1, VEGFA,
VPS13D, WDR44
